Cell type: Cancer stem cell, Undefined, Malignant Mesothelioma
Species: Homo sapiens
Database: CellMarker 2.0
Papers: Identification of cancer stem cell markers in human malignant mesothelioma cells. Biochemical and biophysical research communications 2010 (PMID 21163253)
Tissue: Undefined
Condition: Malignant Mesothelioma

Marker genes (4):
- CD24 (CD24 molecule): experiment (PMID 21163253)
- CD9 (CD9 molecule): experiment (PMID 21163253)
- DPP4 (dipeptidyl peptidase 4): reported as CD26; experiment (PMID 21163253)
- TFF2 (trefoil factor 2): reported as SP; experiment (PMID 21163253)
